# abolished incorporation of ATP opposite 8-oxo-dG

Organism: Schizosaccharomyces pombe
Source: PomBase single-locus phenotype annotations

A cellular process phenotype in which the insertion of ATP opposite an 8-oxo-7,8-dihydroguanosine (8oxodG) residue in DNA does not occur. Normally, if a guanosine residue is damaged to form 8oxodG, ATP can be misincorporated into the opposite strand to form an 8oxodG:AMP mispair that is subsequently removed.

Genes whose perturbation gives this phenotype (1):
- pol4 (DNA polymerase X family): pol4delta (deletion, gel electrophoresis) PMID:25106870

Identifier: FYPO:0003893
Synonyms: abolished incorporation of ATP opposite 8-oxo-7,8-dihydroguanosine; abolished insertion of ATP opposite 8-oxo-dG; incorporation of ATP opposite 8-oxo-dG abolished
Parent terms: is a abnormal error-prone translesion synthesis
